GO term: microfilament motor activity
Species: Nakaseomyces glabratus CBS 138
Database: Gene Ontology annotations
Description: A motor activity that generates movement along a microfilament, driven by ATP hydrolysis.
Identifier: GO:0000146
Synonyms: actin filament motor activity; actin-activated ATPase activity; actin-dependent ATPase activity; actin-filament motor activity
Parent terms: is a cytoskeletal motor activity; is a polypeptide conformation or assembly isomerase activity; is a ATP-dependent activity
Aspect: molecular function
Evidence codes: IEA electronic annotation

Genes annotated directly (1):
- CAGL0J00693g: enables, IEA
